SAP30 (Sin3A associated protein 30) (part 3 of 6)
Homo sapiens, GTRD 20.06

Method: at least one ChIP-seq meta-cluster of the factor in the promoter, -1000 to +100 bp from the transcription start site

Bound genes, continued:
ENSG00000253553, ENSG00000253590, ENSG00000253603, ENSG00000253618, ENSG00000253666, ENSG00000253669, ENSG00000253695, ENSG00000253720, ENSG00000253940, ENSG00000253945, ENSG00000253959, ENSG00000253981, ENSG00000254027, ENSG00000254286, ENSG00000254331, ENSG00000254333, ENSG00000254483, ENSG00000254489, ENSG00000254518, ENSG00000254553, ENSG00000254635, ENSG00000254678, ENSG00000254692, ENSG00000254699, ENSG00000254732,
ENSG00000254762, ENSG00000254791, ENSG00000254829, ENSG00000254842, ENSG00000254854, ENSG00000254860, ENSG00000254887, ENSG00000254929, ENSG00000254973, ENSG00000254979, ENSG00000254985, ENSG00000255045, ENSG00000255073, ENSG00000255139, ENSG00000255145, ENSG00000255198, ENSG00000255234, ENSG00000255236, ENSG00000255254, ENSG00000255267, ENSG00000255292, ENSG00000255300, ENSG00000255339, ENSG00000255396, ENSG00000255418,
ENSG00000255432, ENSG00000255507, ENSG00000255513, ENSG00000255517, ENSG00000255568, ENSG00000255581, ENSG00000255663, ENSG00000255664, ENSG00000255730, ENSG00000255835, ENSG00000255864, ENSG00000255872, ENSG00000255921, ENSG00000255966, ENSG00000255992, ENSG00000256028, ENSG00000256030, ENSG00000256073, ENSG00000256100, ENSG00000256128, ENSG00000256196, ENSG00000256206, ENSG00000256248, ENSG00000256346, ENSG00000256351,
ENSG00000256377, ENSG00000256407, ENSG00000256464, ENSG00000256500, ENSG00000256514, ENSG00000256566, ENSG00000256591, ENSG00000256594, ENSG00000256632, ENSG00000256633, ENSG00000256646, ENSG00000256681, ENSG00000256725, ENSG00000256742, ENSG00000256825, ENSG00000256861, ENSG00000256966, ENSG00000256987, ENSG00000257052, ENSG00000257126, ENSG00000257129, ENSG00000257135, ENSG00000257155, ENSG00000257252, ENSG00000257303,
ENSG00000257327, ENSG00000257345, ENSG00000257355, ENSG00000257379, ENSG00000257433, ENSG00000257489, ENSG00000257512, ENSG00000257545, ENSG00000257718, ENSG00000257767, ENSG00000257800, ENSG00000257808, ENSG00000257818, ENSG00000257839, ENSG00000257878, ENSG00000257920, ENSG00000257921, ENSG00000257935, ENSG00000257954, ENSG00000257966, ENSG00000258017, ENSG00000258038, ENSG00000258048, ENSG00000258072, ENSG00000258086,
ENSG00000258101, ENSG00000258142, ENSG00000258186, ENSG00000258256, ENSG00000258284, ENSG00000258290, ENSG00000258311, ENSG00000258325, ENSG00000258380, ENSG00000258402, ENSG00000258457, ENSG00000258465, ENSG00000258476, ENSG00000258529, ENSG00000258539, ENSG00000258568, ENSG00000258633, ENSG00000258653, ENSG00000258674, ENSG00000258677, ENSG00000258691, ENSG00000258704, ENSG00000258740, ENSG00000258752, ENSG00000258777,
ENSG00000258790, ENSG00000258881, ENSG00000258924, ENSG00000258944, ENSG00000258952, ENSG00000258957, ENSG00000258982, ENSG00000258999, ENSG00000259053, ENSG00000259060, ENSG00000259066, ENSG00000259080, ENSG00000259132, ENSG00000259164, ENSG00000259171, ENSG00000259235, ENSG00000259251, ENSG00000259273, ENSG00000259315, ENSG00000259316, ENSG00000259338, ENSG00000259347, ENSG00000259349, ENSG00000259404, ENSG00000259409,
ENSG00000259424, ENSG00000259425, ENSG00000259430, ENSG00000259467, ENSG00000259498, ENSG00000259522, ENSG00000259560, ENSG00000259577, ENSG00000259580, ENSG00000259609, ENSG00000259635, ENSG00000259687, ENSG00000259712, ENSG00000259717, ENSG00000259788, ENSG00000259826, ENSG00000259827, ENSG00000259843, ENSG00000259863, ENSG00000259867, ENSG00000259943, ENSG00000260000, ENSG00000260007, ENSG00000260018, ENSG00000260081,
ENSG00000260093, ENSG00000260101, ENSG00000260156, ENSG00000260213, ENSG00000260219, ENSG00000260233, ENSG00000260274, ENSG00000260281, ENSG00000260285, ENSG00000260289, ENSG00000260338, ENSG00000260342, ENSG00000260352, ENSG00000260493, ENSG00000260498, ENSG00000260519, ENSG00000260526, ENSG00000260537, ENSG00000260549, ENSG00000260565, ENSG00000260572, ENSG00000260608, ENSG00000260641, ENSG00000260657, ENSG00000260669,
ENSG00000260714, ENSG00000260729, ENSG00000260735, ENSG00000260742, ENSG00000260774, ENSG00000260806, ENSG00000260874, ENSG00000260899, ENSG00000260924, ENSG00000260927, ENSG00000260971, ENSG00000260992, ENSG00000261002, ENSG00000261029, ENSG00000261067, ENSG00000261071, ENSG00000261147, ENSG00000261202, ENSG00000261215, ENSG00000261220, ENSG00000261242, ENSG00000261319, ENSG00000261332, ENSG00000261348, ENSG00000261420,
ENSG00000261423, ENSG00000261431, ENSG00000261437, ENSG00000261439, ENSG00000261459, ENSG00000261471, ENSG00000261485, ENSG00000261487, ENSG00000261514, ENSG00000261553, ENSG00000261575, ENSG00000261595, ENSG00000261611, ENSG00000261645, ENSG00000261717, ENSG00000261778, ENSG00000261832, ENSG00000261884, ENSG00000261886, ENSG00000262001, ENSG00000262099, ENSG00000262304, ENSG00000262481, ENSG00000262583, ENSG00000262587,
ENSG00000262633, ENSG00000262681, ENSG00000262691, ENSG00000262728, ENSG00000262818, ENSG00000262879, ENSG00000262880, ENSG00000263020, ENSG00000263063, ENSG00000263293, ENSG00000263307, ENSG00000263606, ENSG00000263627, ENSG00000263809, ENSG00000263873, ENSG00000263884, ENSG00000263917, ENSG00000263958, ENSG00000263963, ENSG00000264070, ENSG00000264148, ENSG00000264150, ENSG00000264187, ENSG00000264458, ENSG00000264545,
ENSG00000264575, ENSG00000264845, ENSG00000264860, ENSG00000264920, ENSG00000265008, ENSG00000265257, ENSG00000265342, ENSG00000265356, ENSG00000265451, ENSG00000265690, ENSG00000265758, ENSG00000265794, ENSG00000265888, ENSG00000265907, ENSG00000266013, ENSG00000266036, ENSG00000266120, ENSG00000266441, ENSG00000266575, ENSG00000266824, ENSG00000266904, ENSG00000266913, ENSG00000266933, ENSG00000266950, ENSG00000266955,
ENSG00000266969, ENSG00000266988, ENSG00000267001, ENSG00000267022, ENSG00000267036, ENSG00000267059, ENSG00000267120, ENSG00000267121, ENSG00000267140, ENSG00000267144, ENSG00000267166, ENSG00000267174, ENSG00000267179, ENSG00000267188, ENSG00000267191, ENSG00000267228, ENSG00000267261, ENSG00000267265, ENSG00000267278, ENSG00000267282, ENSG00000267314, ENSG00000267321, ENSG00000267334, ENSG00000267340, ENSG00000267360,
ENSG00000267383, ENSG00000267385, ENSG00000267395, ENSG00000267416, ENSG00000267422, ENSG00000267432, ENSG00000267475, ENSG00000267477, ENSG00000267490, ENSG00000267530, ENSG00000267552, ENSG00000267590, ENSG00000267598, ENSG00000267618, ENSG00000267640, ENSG00000267658, ENSG00000267676, ENSG00000267712, ENSG00000267740, ENSG00000267750, ENSG00000267751, ENSG00000267852, ENSG00000267858, ENSG00000267905, ENSG00000267986,
ENSG00000268107, ENSG00000268133, ENSG00000268173, ENSG00000268186, ENSG00000268230, ENSG00000268266, ENSG00000268364, ENSG00000268400, ENSG00000268643, ENSG00000268744, ENSG00000268750, ENSG00000268790, ENSG00000268858, ENSG00000268870, ENSG00000268889, ENSG00000269026, ENSG00000269037, ENSG00000269038, ENSG00000269054, ENSG00000269107, ENSG00000269139, ENSG00000269145, ENSG00000269181, ENSG00000269242, ENSG00000269303,
ENSG00000269388, ENSG00000269403, ENSG00000269473, ENSG00000269476, ENSG00000269514, ENSG00000269533, ENSG00000269549, ENSG00000269580, ENSG00000269590, ENSG00000269646, ENSG00000269755, ENSG00000269859, ENSG00000269921, ENSG00000269954, ENSG00000269961, ENSG00000269968, ENSG00000270024, ENSG00000270136, ENSG00000270177, ENSG00000270243, ENSG00000270299, ENSG00000270316, ENSG00000270344, ENSG00000270405, ENSG00000270419,
ENSG00000270435, ENSG00000270469, ENSG00000270549, ENSG00000270562, ENSG00000270604, ENSG00000270607, ENSG00000270612, ENSG00000270688, ENSG00000270705, ENSG00000270764, ENSG00000270876, ENSG00000270980, ENSG00000270982, ENSG00000271040, ENSG00000271109, ENSG00000271119, ENSG00000271192, ENSG00000271275, ENSG00000271335, ENSG00000271361, ENSG00000271414, ENSG00000271498, ENSG00000271537, ENSG00000271587, ENSG00000271714,
ENSG00000271727, ENSG00000271741, ENSG00000271784, ENSG00000271849, ENSG00000271853, ENSG00000271855, ENSG00000271888, ENSG00000271918, ENSG00000271938, ENSG00000271991, ENSG00000272081, ENSG00000272086, ENSG00000272104, ENSG00000272139, ENSG00000272145, ENSG00000272146, ENSG00000272162, ENSG00000272172, ENSG00000272192, ENSG00000272195, ENSG00000272205, ENSG00000272250, ENSG00000272269, ENSG00000272273, ENSG00000272277,
ENSG00000272459, ENSG00000272476, ENSG00000272525, ENSG00000272556, ENSG00000272562, ENSG00000272617, ENSG00000272619, ENSG00000272647, ENSG00000272662, ENSG00000272663, ENSG00000272677, ENSG00000272679, ENSG00000272693, ENSG00000272721, ENSG00000272734, ENSG00000272741, ENSG00000272752, ENSG00000272762, ENSG00000272772, ENSG00000272822, ENSG00000272853, ENSG00000272869, ENSG00000272888, ENSG00000272894, ENSG00000272896,
ENSG00000272916, ENSG00000272921, ENSG00000272933, ENSG00000272967, ENSG00000272980, ENSG00000272994, ENSG00000273004, ENSG00000273015, ENSG00000273025, ENSG00000273049, ENSG00000273062, ENSG00000273106, ENSG00000273129, ENSG00000273154, ENSG00000273155, ENSG00000273179, ENSG00000273189, ENSG00000273217, ENSG00000273249, ENSG00000273269, ENSG00000273270, ENSG00000273297, ENSG00000273299, ENSG00000273331, ENSG00000273345,
ENSG00000273596, ENSG00000273628, ENSG00000273654, ENSG00000273674, ENSG00000273677, ENSG00000273796, ENSG00000273998, ENSG00000274235, ENSG00000274259, ENSG00000274269, ENSG00000274322, ENSG00000274430, ENSG00000274605, ENSG00000274647, ENSG00000274760, ENSG00000274775, ENSG00000274798, ENSG00000274836, ENSG00000274915, ENSG00000274934, ENSG00000274985, ENSG00000275198, ENSG00000275294, ENSG00000275372, ENSG00000275406,
ENSG00000275437, ENSG00000275468, ENSG00000275502, ENSG00000275592, ENSG00000275613, ENSG00000275646, ENSG00000275674, ENSG00000275784, ENSG00000275871, ENSG00000275945, ENSG00000276058, ENSG00000276109, ENSG00000276116, ENSG00000276141, ENSG00000276302, ENSG00000276784, ENSG00000276991, ENSG00000277072, ENSG00000277108, ENSG00000277324, ENSG00000277460, ENSG00000277493, ENSG00000277502, ENSG00000277511, ENSG00000277524,
ENSG00000277583, ENSG00000277602, ENSG00000277764, ENSG00000277830, ENSG00000277922, ENSG00000277957, ENSG00000278013, ENSG00000278045, ENSG00000278217, ENSG00000278404, ENSG00000278754, ENSG00000278822, ENSG00000278915, ENSG00000278918, ENSG00000278922, ENSG00000278952, ENSG00000278962, ENSG00000278963, ENSG00000278966, ENSG00000278993, ENSG00000278999, ENSG00000279014, ENSG00000279035, ENSG00000279048, ENSG00000279063,
ENSG00000279069, ENSG00000279074, ENSG00000279075, ENSG00000279086, ENSG00000279093, ENSG00000279097, ENSG00000279114, ENSG00000279140, ENSG00000279152, ENSG00000279161, ENSG00000279174, ENSG00000279198, ENSG00000279212, ENSG00000279227, ENSG00000279257, ENSG00000279259, ENSG00000279283, ENSG00000279306, ENSG00000279362, ENSG00000279363, ENSG00000279369, ENSG00000279384, ENSG00000279393, ENSG00000279396, ENSG00000279407,
ENSG00000279422, ENSG00000279444, ENSG00000279483, ENSG00000279490, ENSG00000279491, ENSG00000279520, ENSG00000279559, ENSG00000279573, ENSG00000279576, ENSG00000279584, ENSG00000279599, ENSG00000279601, ENSG00000279605, ENSG00000279609, ENSG00000279613, ENSG00000279641, ENSG00000279650, ENSG00000279660, ENSG00000279665, ENSG00000279673, ENSG00000279689, ENSG00000279691, ENSG00000279711, ENSG00000279722, ENSG00000279742,
ENSG00000279744, ENSG00000279753, ENSG00000279757, ENSG00000279781, ENSG00000279799, ENSG00000279809, ENSG00000279827, ENSG00000279835, ENSG00000279840, ENSG00000279865, ENSG00000279879, ENSG00000279883, ENSG00000279901, ENSG00000279908, ENSG00000279959, ENSG00000279988, ENSG00000280032, ENSG00000280046, ENSG00000280122, ENSG00000280138, ENSG00000280139, ENSG00000280152, ENSG00000280160, ENSG00000280161, ENSG00000280168,
ENSG00000280186, ENSG00000280187, ENSG00000280194, ENSG00000280211, ENSG00000280222, ENSG00000280229, ENSG00000280233, ENSG00000280287, ENSG00000280303, ENSG00000280316, ENSG00000280331, ENSG00000280334, ENSG00000280367, ENSG00000280426, ENSG00000280440, ENSG00000280530, ENSG00000280537, ENSG00000280571, ENSG00000280607, ENSG00000280671, ENSG00000280717, ENSG00000280778, ENSG00000280893, ENSG00000280987, ENSG00000281010,
ENSG00000281071, ENSG00000281100, ENSG00000281311, ENSG00000281348, ENSG00000281501, ENSG00000281620, ENSG00000281657, ENSG00000281808, ENSG00000281880, ENSG00000281938, ENSG00000282381, ENSG00000282413, ENSG00000282527, ENSG00000282682, ENSG00000282827, ENSG00000282836, ENSG00000282840, ENSG00000282842, ENSG00000282870, ENSG00000282988, ENSG00000282996, ENSG00000283023, ENSG00000283064, ENSG00000283117, ENSG00000283143,
ENSG00000283151, ENSG00000283156, ENSG00000283189, ENSG00000283201, ENSG00000283208, ENSG00000283224, ENSG00000283245, ENSG00000283263, ENSG00000283299, ENSG00000283310, ENSG00000283332, ENSG00000283352, ENSG00000283366, ENSG00000283403, ENSG00000283515, ENSG00000283549, ENSG00000283563, ENSG00000283580, ENSG00000283590, ENSG00000283619, ENSG00000283635, ENTPD1-AS1, ENTPD3, ENTPD3-AS1, ENTPD5,
ENTPD7, ENTPD8, ENTR1, ENTREP1, ENTREP2, ENTREP3, ENY2, EOGT, EOLA1, EOLA1-DT, EOLA2, EOLA2-DT, EOMES, EP300, EP400, EP400P1, EPAS1, EPB41, EPB41L1, EPB41L2, EPB41L3, EPB41L4A, EPB41L4B, EPB41L5, EPB42,
EPC1, EPC1-AS1, EPC2, EPCAM, EPCIP-AS1, EPDR1, EPG5, EPHA1, EPHA2, EPHA3, EPHA4, EPHA5, EPHA5-AS1, EPHB1, EPHB4, EPHB6, EPHX1, EPHX2, EPIST, EPM2A, EPM2A-DT, EPM2AIP1, EPN1, EPN3, EPOR,
EPPK1, EPS15-AS1, EPS15L1, EPS8, EPS8L1, EPS8L2, EPSTI1, ERAL1, ERAP1, ERBB2, ERBB3, ERBIN, ERC1, ERC2, ERCC1, ERCC2, ERCC3, ERCC4, ERCC5, ERCC6, ERCC6L, ERCC6L2, ERCC6L2-AS1, ERCC8, EREG,
ERF, ERFE, ERG28, ERGIC1, ERGIC3, ERH, ERI1, ERI2, ERI3, ERICH1, ERICH2, ERICH6-AS1, ERICH6B, ERLEC1, ERLIN1, ERLIN2, ERMAP, ERMARD, ERMN, ERN1, ERN2, ERO1B, ERP29, ERP44, ERV3-1,
ERVFRD-1, ERVK3-1, ESAM, ESAM-AS1, ESCO2, ESF1, ESPL1, ESR1, ESR2, ESRG, ESRP1, ESRP2, ESRRA, ESRRB, ESRRG, ESS2, ESYT1, ESYT2, ETF1, ETFB, ETFBKMT, ETFDH, ETFRF1, ETHE1, ETNK1-DT,
ETS1, ETS2, ETV1, ETV3, ETV4, ETV5, EVA1B, EVC, EVC2, EVI5, EVI5L, EVL, EWSR1, EXD1, EXD2, EXD3, EXO1, EXO5, EXOC1L, EXOC2, EXOC3, EXOC3L4, EXOC4, EXOC5, EXOC8,
EXOG, EXOSC1, EXOSC10, EXOSC2, EXOSC3, EXOSC4, EXOSC5, EXOSC6, EXOSC7, EXOSC8, EXOSC9, EXPH5, EXT1, EXT2, EXTL2, EXTL3, EXTL3-AS1, EYA1, EYA2, EYA3, EYA4, EZR, EZR-AS1, F12, F13A1,
F3, F5, F8, FAAH, FAAP100, FAAP20, FAAP24, FABP3, FABP5, FABP5P3, FABP6, FADS1, FADS2, FADS3, FADS6, FAF1, FAF2, FAH, FAHD1, FAHD2A, FAIM, FALEC, FAM110A, FAM111A, FAM111A-DT,
FAM114A2, FAM117A, FAM117B, FAM120A, FAM120AOS, FAM120B, FAM120C, FAM131A, FAM131B, FAM131B-AS2, FAM131C, FAM133A, FAM133B, FAM135A, FAM135A-AS1, FAM13A, FAM13B, FAM13C, FAM149A, FAM149B1, FAM151AP1, FAM151B, FAM151B-DT, FAM156A, FAM161A,
FAM161B, FAM162A, FAM167A, FAM168A, FAM168B, FAM169A, FAM169BP, FAM171A2, FAM174A, FAM174A-DT, FAM174B, FAM174C, FAM181B, FAM184A, FAM185A, FAM187A, FAM193B, FAM204A, FAM20A, FAM20B, FAM216A, FAM217B, FAM219A, FAM219B, FAM21EP,
FAM220A, FAM221B, FAM222A, FAM222A-AS1, FAM222B, FAM227A, FAM227B, FAM228B, FAM229A, FAM229B, FAM234A, FAM32A, FAM3A, FAM3C, FAM50A, FAM50B, FAM53B, FAM76A, FAM76B, FAM78A, FAM78B, FAM81A, FAM81B, FAM86C1P, FAM86DP,
FAM86FP, FAM86GP, FAM86HP, FAM86KP, FAM8A1, FAM90A1, FAM91A1, FAN1, FANCA, FANCB, FANCD2, FANCD2OS, FANCE, FANCG, FANCI, FANCL, FANCM, FANK1, FAR1, FAR2-AS1, FARP1, FARP2, FARS2, FARSB, FAS,
FASN, FASTK, FASTKD1, FASTKD2, FASTKD3, FASTKD4, FASTKD5, FAT1, FAU, FAUP4, FAXC, FAXDC2, FBF1, FBH1, FBLIM1, FBLL1, FBN1, FBN1-DT, FBN2, FBN3, FBP1, FBRS, FBRSL1, FBXL12, FBXL13,
FBXL14, FBXL15, FBXL16, FBXL17, FBXL18, FBXL19, FBXL19-AS1, FBXL20, FBXL3, FBXL4, FBXL5, FBXL6, FBXL7, FBXL8, FBXL9P, FBXO11, FBXO15, FBXO16, FBXO17, FBXO2, FBXO21, FBXO24, FBXO25, FBXO27, FBXO3,
FBXO30, FBXO31, FBXO32, FBXO33, FBXO34, FBXO34-AS1, FBXO36, FBXO38, FBXO4, FBXO41, FBXO42, FBXO44, FBXO45, FBXO46, FBXO48, FBXO5, FBXO6, FBXO7, FBXO8, FBXO9, FBXW11, FBXW2, FBXW7, FBXW8, FBXW9,
FCER1A, FCF1, FCGR2A, FCGRT, FCHO1, FCHO2, FCHSD1, FCHSD2, FCMR, FCRL5, FCSK, FDFT1, FDPS, FDX1, FDX2, FDXACB1, FDXR, FECH, FEM1A, FEM1B, FEM1C, FEN1, FER, FER1L4, FER1L5,
FERMT2, FERMT3, FERRY3, FEV, FEZ2, FEZF1, FEZF1-AS1, FFAR3, FGD1, FGD4, FGD5-AS1, FGD6, FGF11, FGF12, FGF12-AS2, FGF13, FGF13-AS1, FGF14, FGF14-AS2, FGF14-IT1, FGF18, FGF20, FGF22, FGF5, FGF9,
FGFBP2, FGFBP3-AS1, FGFR1, FGFR1OP2, FGFR2, FGFR3, FGFR4, FGFRL1, FH, FHAD1, FHDC1, FHIP1A, FHIP1A-DT, FHIP1B, FHIP2B, FHIT, FHL1P1, FHL2, FHL3, FHOD1, FIBCD1, FIBP, FIG4, FIGN, FIGNL2-DT,
FILIP1, FILIP1L, FIP1L1, FIRRE, FIRRM, FIS1, FIZ1, FJX1, FKBP10, FKBP14, FKBP15, FKBP1A, FKBP2, FKBP3, FKBP4, FKBP5, FKBP7, FKBP8, FKBP9, FKBPL, FKRP, FKTN, FKTN-AS1, FLAD1, FLCN,
FLI1, FLII, FLJ13224, FLJ16779, FLJ30679, FLJ33534, FLJ38576, FLJ40288, FLJ46284, FLNA, FLNB-AS1, FLNC-AS1, FLOT1, FLT1, FLT1P1, FLT3LG, FLT4, FLVCR1, FLVCR1-DT, FLVCR2, FLYWCH1, FLYWCH2, FMN1, FMNL1, FMNL1-AS1,
FMO1, FMO4, FMO5, FN3K, FN3KRP, FNBP1, FNBP1L, FNBP4, FNDC1, FNDC10, FNDC11, FNDC3A, FNDC3B, FNDC4, FNIP1, FNIP2, FNTA, FNTB, FO704657.1, FOCAD-AS1, FOS, FOSB, FOSL2, FOXA3, FOXB2,
FOXD1, FOXD3-AS1, FOXI3, FOXJ1, FOXJ2, FOXJ3, FOXK1, FOXK2, FOXL1, FOXL2NB, FOXM1, FOXN2, FOXN3-AS1, FOXN4, FOXO1B, FOXO3, FOXO4, FOXP1, FOXP2, FOXP4, FOXP4-AS1, FOXRED1, FOXRED2, FPGS, FPGT,
FPGT-TNNI3K, FPR2, FRA10AC1, FRAT1, FRAT2, FREM2, FREM3, FRG1, FRG1-DT, FRG1BP, FRG1CP, FRG1HP, FRMD1, FRMD3, FRMD4A, FRMD5, FRMD6, FRMPD2, FRRS1, FRS2, FRS3, FSAF1, FSCN1, FSD1, FSIP1,
FST, FSTL1, FSTL3, FTCD, FTH1, FTH1P25, FTO, FTSJ1, FTSJ3, FTX, FUBP1, FUCA2, FUOM, FURIN, FUS, FUT3, FUT8, FUT9, FUZ, FXN, FXYD2, FXYD4, FXYD5, FXYD6, FXYD6-FXYD2,
FXYD7, FYB1, FYN, FYRD1, FYTTD1, FZD1, FZD2, FZD3, FZD4, FZD4-DT, FZD7, FZD8, FZD9, FZR1, G0S2, G2E3, G3BP1, G3BP2, G6PC2, G6PC3, G6PD, GAB1, GAB2, GABARAP, GABARAPL1,
GABARAPL2, GABBR1, GABPA, GABPB1, GABPB2, GABRA1, GABRA2, GABRA4, GABRA5, GABRB1, GABRB2, GABRB3, GABRD, GABRE, GABRG1, GABRG2, GABRG3, GACAT2, GAD1, GADD45B, GADD45GIP1, GAK, GAL3ST1, GAL3ST4, GALE,
GALK1, GALK2, GALM, GALNS, GALNT1, GALNT10, GALNT11, GALNT12, GALNT17, GALNT2, GALNT3, GALNT4, GALNT6, GALNT7, GALNT7-DT, GALT, GAMT, GAN, GANAB, GANC, GAPDH, GAR1, GAR1-DT, GAREM1, GARIN5A,
GARNL3, GARRE1, GARS1, GART, GAS1RR, GAS2, GAS2L1, GAS2L3, GAS5, GAS6, GAS6-DT, GAS7, GASK1A, GATA3, GATA3-AS1, GATA6, GATA6-AS1, GATAD1, GATAD2A, GATAD2B, GATB, GATC, GATD1, GATD1-DT, GATM,
GBA1, GBA1LP, GBA2, GBF1, GCA, GCAT, GCC1, GCC2, GCDH, GCFC2, GCH1, GCHFR, GCK, GCLC, GCLM, GCM2, GCN1, GCSH, GDAP1, GDAP1L1, GDAP2, GDE1, GDF15, GDF5, GDF9,
GDI1, GDI2, GDPD1, GDPD3, GDPD5, GDPGP1, GEM, GEMIN2, GEMIN6, GEMIN8, GEN1, GET1, GET3, GET4, GFAP, GFER, GFI1, GFI1B, GFM1, GFOD1, GFOD2, GFPT1, GFPT2, GFRA1, GFUS,
GFY, GGA1, GGA2, GGA3, GGACT, GGCT, GGCX, GGH, GGN, GGNBP2, GGPS1, GGT7, GGTA1, GHDC, GHITM, GHR, GHRH, GHRHR, GID4, GID8, GIHCG, GIN1, GINM1, GINS1, GINS2,
GINS3, GINS4, GIPC1, GIPC2, GIPR, GIRGL, GIT1, GIT2, GJB3, GJC1, GJD2, GJD3, GK, GKAP1, GLA, GLB1, GLB1L, GLB1L2, GLB1L3, GLCCI1, GLCE, GLDC, GLG1, GLI1, GLIS2,
GLIS3, GLMN, GLMP, GLO1, GLOD4, GLRA1, GLRA2, GLRA3, GLRX, GLRX2, GLRX3, GLRX5, GLS, GLS2, GLT8D1, GLT8D2, GLTC1, GLTP, GLTPD2, GLUD1, GLUD1P2, GLUD1P3, GLUL, GLYAT, GLYATL1,
GLYCTK, GLYR1, GM2A, GMCL1, GMDS, GMDS-DT, GMEB1, GMEB2, GMIP, GMNC, GMNN, GMPR, GMPR2, GMPS, GNA12, GNA13, GNA14, GNAI1, GNAI2, GNAL, GNAO1, GNAO1-DT, GNAQ, GNAS, GNAT2,
GNAZ, GNB1L, GNB2, GNB4, GNB5, GNE, GNG10, GNG12, GNG12-AS1, GNG13, GNG2, GNG3, GNG4, GNG5, GNGT1, GNL1, GNL2, GNL3, GNMT, GNPAT, GNPDA1, GNPTG, GNRHR2, GNS, GOLGA1,
GOLGA2, GOLGA2P1, GOLGA2P5, GOLGA3, GOLGA4, GOLGA5, GOLGA7, GOLGA7B-DT, GOLGA8A, GOLGB1, GOLIM4, GOLM1, GOLM2, GOLPH3, GOLPH3L, GOLT1A, GOLT1B, GON4L, GON7, GOPC, GORAB-AS1, GORASP1, GORASP2, GOSR1, GOSR2,
GOT1, GOT1-DT, GOT2, GP1BB, GPAA1, GPALPP1, GPAM, GPANK1, GPAT3, GPAT4, GPATCH11, GPATCH2, GPATCH2L, GPATCH3, GPATCH4, GPATCH8, GPBP1, GPBP1L1, GPC1, GPC1-AS1, GPC2, GPC6, GPCPD1, GPD1, GPHN,
GPHRA, GPI, GPM6A, GPN1, GPN2, GPN3, GPR107, GPR108, GPR12, GPR137, GPR137B, GPR137C, GPR139, GPR146, GPR153, GPR155, GPR158, GPR158-AS1, GPR160, GPR161, GPR162, GPR176, GPR176-DT, GPR19, GPR26,
GPR3, GPR37, GPR50-AS1, GPR6, GPR61, GPR62, GPR63, GPR68, GPR78, GPRASP1, GPRASP2, GPRASP3, GPRC5A, GPRC5B, GPRC5C, GPRIN1, GPRIN2, GPS1, GPS2, GPSM2, GPSM3, GPT, GPT2, GPX1, GPX4,
GPX5, GPX6, GPX8, GRAMD1A, GRAMD1B, GRAMD1C, GRASLND, GRB10, GRB14, GRB2, GRB7, GREB1L, GREB1L-DT, GRHL1, GRHL2-DT, GRHL3, GRIA1, GRIA2, GRIA3, GRIA4, GRID2, GRIFIN, GRIK1, GRIK2, GRIK4,
GRIN1, GRIN2B, GRIN2C, GRIN2D, GRINA, GRK1, GRK2, GRK3, GRK3-AS1, GRK4, GRK5, GRK6, GRM1, GRM2, GRM3, GRM4, GRM8, GRN, GRPEL1, GRPEL2, GRSF1, GSDMD, GSE1, GSEC, GSK3A,
GSK3B, GSK3B-DT, GSKIP, GSN, GSN-AS1, GSPT1, GSR, GSS, GSTCD, GSTK1, GSTM3, GSTM4, GSTO1, GSTO2, GSTP1, GSTZ1, GSX1, GTF2A1, GTF2A1-AS1, GTF2A2, GTF2B, GTF2E1, GTF2E2, GTF2F1, GTF2F2,
GTF2H1, GTF2H2C, GTF2H3, GTF2H4, GTF2H5, GTF2I, GTF2IP12, GTF2IRD1, GTF2IRD1P1, GTF3A, GTF3C1, GTF3C2, GTF3C2-AS2, GTF3C3, GTF3C4, GTF3C5, GTF3C6, GTPBP2, GTPBP3, GTPBP4, GTPBP8, GTSE1, GTSE1-DT, GTSF1, GUCD1,
GUCY1B2, GUCY2D, GUF1, GUK1, GULP1, GUSB, GUSBP1, GUSBP11, GUSBP2, GUSBP5, GVINP2, GVQW3, GYG1, GYG2, GYS1, GZF1, H1-0, H1-10, H1-2, H1-3, H1-4, H1-9P, H2AC11, H2AC12, H2AC13,
H2AC15, H2AC16, H2AC17, H2AC20, H2AC25, H2AC6, H2AC7, H2AC8, H2AX, H2AZ1, H2AZ2, H2AZ2-DT, H2BC13, H2BC14, H2BC15, H2BC16P, H2BC17, H2BC18, H2BC20P, H2BC21, H2BC27P, H2BC4, H2BC6, H2BC7, H3-3A,
H3-3B, H3C11, H3C12, H3C4, H3C6, H3C7, H4C11, H4C16, H4C2, H4C4, H6PD, HABP4, HACD1, HACD2, HACD3, HACL1, HACL2, HADH, HADHA, HADHB, HAGH, HAGHL, HAL, HAMP, HAPLN1,
HAPLN2, HAPLN3, HAPLN4, HAPSTR1, HAR1B, HARBI1, HAS2-AS1, HAS3, HASPIN, HAT1, HAUS2, HAUS3, HAUS4, HAUS5-DT, HAUS6, HAUS8, HAVCR2, HAX1, HBD, HBEGF, HBM, HBP1, HBS1L, HCFC1, HCFC1R1,
HCFC2, HCG11, HCG15, HCG18, HCG25, HCG27, HCG9, HCK, HCN3, HCN4, HCP5B, HDAC10, HDAC11, HDAC11-AS1, HDAC2, HDAC3, HDAC4, HDAC4-AS1, HDAC5, HDAC6, HDAC7, HDAC8, HDAC9, HDDC2, HDGF,
HDGFL2, HDHD2, HDHD3, HDHD5, HDHD5-AS1, HDLBP, HEATR1, HEATR3, HEATR4, HEATR5A, HEATR5A-DT, HEATR5B, HEATR6, HEBP1, HEBP2, HECA, HECTD1, HECTD2, HECTD3, HECTD4, HEIH, HELB, HELLS, HELQ, HELT,
HELZ, HELZ2, HEMK1, HEMK2, HEPH, HERC1, HERC3, HERC4, HERC5, HERPUD1, HERPUD2, HES1, HES2, HES4, HES6, HES7, HESX1, HEXA, HEXA-AS1, HEXB, HEXD, HEXIM1, HEXIM2, HEY1, HEY2,
HEY2-AS1, HGH1, HGS, HGSNAT, HHAT, HHEX, HHIP, HHIP-AS1, HIBCH, HID1, HIF1A, HIF1A-AS3, HIF1AN, HIF1AP1, HIF3A, HIGD1A, HIGD2A, HIKESHI, HILPDA, HINFP, HINT1, HINT2, HINT3, HIP1, HIP1R,
HIPK1, HIPK1-AS1, HIPK2, HIPK3, HIRA, HIRIP3, HIST1H3B, HIST2H2AA4, HIVEP1, HIVEP3, HJURP, HJV, HK1, HK2, HK2-DT, HLA-C, HLA-DMA, HLA-DOA, HLA-DPA1, HLA-DPB1, HLA-H, HLA-V, HLCS, HLCS-AS1, HLF,
HLTF-AS1, HM13, HM13-AS1, HMBOX1, HMBS, HMCES, HMCN1, HMG20A, HMG20B, HMGA1, HMGA2, HMGB1, HMGB2, HMGB3, HMGB3P22, HMGCL, HMGCLL1, HMGCR, HMGCS1, HMGN1, HMGN2, HMGXB3, HMGXB4, HMMR, HMOX2,
HMX3, HNF4A-AS1, HNF4G, HNRNPA1, HNRNPA3, HNRNPAB, HNRNPD, HNRNPDL, HNRNPF, HNRNPH1, HNRNPH2, HNRNPH3, HNRNPK, HNRNPL, HNRNPLL, HNRNPR, HNRNPU, HNRNPUL1, HNRNPUL2, HOATZ, HOMER1, HOMER2, HOMER3, HOMEZ, HOOK2,
HOOK3, HOXA4, HOXA5, HOXB-AS1, HOXB1, HOXB2, HOXB6, HOXC-AS1, HOXC-AS2, HOXC10, HOXC13, HOXC6, HOXC9, HP1BP3, HPCAL1, HPDL, HPGD, HPGDS, HPRT1P3, HPS1, HPS3, HPS4, HPS5, HPS6, HPSE2
